# mice-inbred-c57bl

Organism: Homo sapiens
Source: Harmonizome dataset Phosphosite Textmining Biological Term Annotations
Set type: biological term
Association: protein-biological term associations by occurrence of biological term in abstracts of publications describing phosphosite on protein
Measurement: association by text-mining

Genes (366):
ABCA4, SYN1, ARPP21, KCND2, CDK5, TSC2, GABRB3, KIT, RAG2, POLR2A, PTPRB, WWTR1, CSF1R, CAMK4, AHR, CDC73, STAT1, H3C1, CTTN, PTPN6, EIF2AK3, KCNN4, FOSB, RAF1, PRKCA,
TRPV1, PTPRO, HCLS1, GRM7, BRSK2, CAV1, CD79A, TRPC6, TH, MARK1, MAPK14, H2AX, BAK1, PLCG1, OPRK1, GRIA1, CABP4, EIF2B5, TTN, DEF6, SLC12A3, EGFR, MAP3K7, PTPRA, GSK3A,
IRAK1, CD84, SCN8A, MYBPC1, DAB1, IRS1, BMX, ACE, STK39, IL6ST, PPARA, EIF4EBP1, NEUROG2, PLCG2, FOXO3, IRF3, LYN, WAS, LIPE, CORO1B, TUBB4B, TOPBP1, SRC, ERN1, PDE5A,
SCNN1G, TUBB2B, ESRRA, WASF1, SMAD3, AKT1, EIF2S1, CRTC2, SLC9A3, GRIN2B, PECAM1, WEE2, TARDBP, CDK16, CTNND1, RPS6, FRK, PPP1R9B, HOXA10, ETS2, ASIC1, KCNMA1, KRT17, PXN, APPL1,
FXYD1, PRKCD, MDM2, BCL2L11, DUSP6, RB1, CSF3R, NR4A1, ICAM1, PTPRH, ZAP70, VASP, SIRT1, FOXO1, GABRG2, TTI1, NPM1, TBX21, CHEK1, ERBB2, CACNB2, MAP2K2, XRCC6, SRSF5, MAPK1,
FOS, RYR2, EZR, PPP2R5A, CHUK, SYN2, IRF4, MAP4K1, MAPK8, ACACB, CREB1, EPS8, STAT6, PRKDC, BAD, MAPK11, PPP1R1B, PPP1R3F, TP53BP1, TELO2, RPS6KA1, CIITA, TP53, NSF, MAPT,
CPEB1, MYC, SCN10A, ACACA, CAMK2B, CACNA1B, GRIN2A, CRYAA, OLIG1, PDX1, NR2C2, CCNE1, CLOCK, MTOR, CDK1, ELK1, SNAP25, GAP43, PRKAA1, RIMS1, LAT2, C1QBP, PDE6G, STAT4, BCAR1,
CBL, ADCY3, PRKCZ, PPARGC1A, FOXA2, MARCKS, RDX, L1CAM, CDKN1B, MAPK9, F3, THEMIS2, HBP1, TIAM1, SCNN1B, LMTK1, IKBKG, KLF10, CAMK2D, HDAC2, TUBB3, EEF2, IKBKB, MECP2, MDM4,
GJA1, JUN, TNNT2, SHC1, BTK, KCNA3, SYN3, ILF3, GRK2, STAT2, TNNI3, FYN, PTK2B, GYS1, DPYSL2, SET, CAMK2A, ESR1, PPP1R1A, STK11, ITGA4, RHO, EPOR, HDAC5, KSR1,
PIK3CG, HNRNPA3, LCP2, NOS1, CD22, NOS3, LRATD1, AQP2, EIF4B, NTRK2, WWOX, CACNA1C, IGF2BP1, SNCA, RET, SIK1, PIK3AP1, PLIN1, SLC14A2, APP, SLC12A1, MYD88, CRYAB, ZBTB17, PIK3R1,
SH3GL1, NCOA3, HNRNPK, NR5A2, SYT12, SIK2, JAK2, MRPL10, MSN, IL33R, FOXO6, NEFL, NOS2, FMR1, EIF6, HSPB1, CFL1, BID, KDR, NR1H3, SP1, HTT, FADD, USP28, EIF4E,
PRDX2, AURKA, LRP6, SMAD1, PPARG, CRMP1, NFAT5, MAP2K1, MAPK7, EZH2, CEBPB, LEPR, TUBB4A, RPS6KB1, CRY2, MARK2, STAT5A, KCNJ3, ATF2, FBXL2, BMPR1A, SYK, CD19, ULK1, TGM2,
PTPN11, CCDC88A, TFAP2A, DNM1L, AURKC, TFEB, STAT3, RARA, PIAS1, RELA, RYR1, SPTBN1, MIP, TBC1D4, ITGB3, KRT8, INSR, PDPK1, MCU, RPS6KA5, GSK3B, MEF2D, HCN4, TUBB, P2RX3,
DOK2, MCM3AP, YAP1, NYAP2, PAX3, NF2, CTNNB1, LCK, PRKAA2, CFTR, H3C14, CEBPA, AICDA, PPP2CA, GABRA4, LAT, PRKD2, NFE2L2, RUNX2, PLA2G6, IRS2, PYGB, PRKCE, ITK, FLNA,
GCH1, PRKD1, NHERF1, DCLRE1C, PDGFRB, FLI1, ESRRG, CNP, SLC12A2, CRTC1, MAP3K11, PTK2, GATA4, ADRB2, MAPK3, NFKBIA
